Heart-L2-ILC
Homo sapiens, Enrichr library Azimuth 2023

Set type: marker genes of a cell type
Resource: https://azimuth.hubmapconsortium.org/

Genes (9):
CPA3 HDC IL18R1 MS4A2 OR8A1 RD3 SLC38A11 SLC8A3 TPSAB1
